intrinsic component of endoplasmic reticulum membrane
Homo sapiens, Harmonizome dataset COMPARTMENTS Curated Protein Localization Evidence Scores

The component of the endoplasmic reticulum membrane consisting of gene products and protein complexes that have some covalently attached part (e.g. peptide sequence or GPI anchor), which spans or is embedded in one or both leaflets of the membrane. (Gene Ontology, GO_0031227)

Set type: cellular component
Association: protein-cellular component associations by integrating evidence from manual literature curation
Measurement: association by literature curation

Genes (116):
GPAA1 EMC9 DHRS9 CREB3 CLN3 ASPH MARCHF6 DCSTAMP EMC7 ERN1 EMC10 SLC27A2 SLC27A5 AMFR RTN4 RTN2 EMC8 EMC3 INSIG1 G6PC1 SREBF2 SLC37A4 SPPL2B SPPL2C SPPL2A
DERL3 DERL2 DERL1 EMC4 EMC6 PGAP3 EMC1 EMC2 ANKLE2 SPPL3 SAMD8 SELENOS MMGT1 ELOVL4 ABCB9 DOLK TAP1 ESYT2 TAP2 RTN1 UBXN8 INSIG2 STIM1 SGPL1 TAPBP
ACER3 SPCS1 BSCL2 TECR SARAF ESYT3 PIGK ESYT1 PIGS PIGT ELOVL1 HM13 PIGU CD74 HLA-DRA LRIT1 HSPA5 HLA-DPB1 EDEM1 DOLPP1 BNIP1 DPAGT1 WFS1 HLA-DQB1 RHBDD1
DPM3 HLA-DQA2 EXT1 CALR HLA-F SEC61A1 HLA-G HLA-A HLA-B HLA-DQB2 HLA-DQB3 HLA-DQA1 PKD2 HLA-C HLA-DRB3 HLA-DPA1 FITM2 CANX HLA-DRB1 HLA-DRB4 HLA-DRB5 BCAP31 MBOAT4 HLA-E DGAT2
ELOVL6 RNF180 UPK2 EXTL3 RRBP1 PORCN CYP2E1 EXTL1 IRAG2 SACM1L DPM2 SSR3 EXTL2 FITM1 EXT2 FKBP8
